microRNA set: nuclear polyadenylation-dependent tRNA catabolic process (GO:0071038)
Species: Mus musculus
Database: miEAA, GO Annotations indirect mature

microRNAs (8):
- mmu-miR-204-5p
- mmu-miR-211-5p
- mmu-miR-3097-3p
- mmu-miR-343
- mmu-miR-3473d
- mmu-miR-509-5p
- mmu-miR-674-5p
- mmu-miR-717
